# establishment of protein localization to telomere

Organism: Rattus norvegicus
Source: Gene Ontology annotations
Aspect: biological process
Evidence codes: IEA electronic annotation; ISO sequence orthology

The directed movement of a protein to a specific location in the telomeric region of a chromosome.

Genes annotated directly (3):
- Zfp827 (zinc finger protein 827): involved in, IEA; ISO
- Spdya (speedy/RINGO cell cycle regulator family member A): acts upstream of or within, ISO
- Tert (telomerase reverse transcriptase): involved in, IEA; ISO

Genes annotated directly: involved in, ISO (4):
- Acd (ACD, shelterin complex subunit and telomerase recruitment factor)
- Brca2 (BRCA2, DNA repair associated)
- Pot1 (protection of telomeres 1)
- Nabp2 (nucleic acid binding protein 2)

Identifier: GO:0070200
Synonyms: establishment of protein localisation to telomere; establishment of protein localization to chromosome, telomeric region
Parent terms: is a establishment of protein localization to chromosome
